Pathway: Recycling of bile acids and salts
Species: Rattus norvegicus
Database: Reactome, Enrichment Map gene sets
Identifier: 10184459
Note: members projected from human orthologs

Genes (17):
- Abcb11 (ATP binding cassette subfamily B member 11)
- Abcc3 (ATP binding cassette subfamily C member 3)
- Alb (albumin)
- Baat (bile acid CoA:amino acid N-acyltransferase)
- Fabp6 (fatty acid binding protein 6)
- Ncoa1 (nuclear receptor coactivator 1)
- Ncoa2 (nuclear receptor coactivator 2)
- Nr1h4 (nuclear receptor subfamily 1, group H, member 4)
- Rxra (retinoid X receptor alpha)
- Slc10a1 (solute carrier family 10 member 1)
- Slc10a2 (solute carrier family 10 member 2)
- Slc27a5 (solute carrier family 27 member 5)
- Slc51a (solute carrier family 51 member A)
- Slc51b (SLC51 subunit beta)
- Slco1a4 (solute carrier organic anion transporter family, member 1a4)
- Slco1b2 (solute carrier organic anion transporter family member 1B2)
- Stard5 (StAR-related lipid transfer domain containing 5)
